Transcription factor: ZNF546 (zinc finger protein 546)
Species: Homo sapiens
Database: ChEA3 tissue library, all tissues
Content: genes co-expressed with the factor in samples of this tissue

Co-expressed genes (300):
INTS6 RP4-635A23.3 RP11-1114A5.6 RPL7L1P3 RP13-122B23.9 HNRNPA1P36 NEK2P4 RP5-1065J22.4 ATG12 RP11-4M23.4 STX8P1 RP11-578F21.6 RPL5P33 BZW2 ERVV-1 LDHAL6A AC105402.2 MSH4 ORC2 ACOT13 PKN2 RP11-1017G21.3 RP11-110I1.5 MAP4K2 AC008264.4
ZBTB8OSP2 AP000350.6 RP11-793H13.10 CREBRF ZBTB8B RP11-111M22.2 ZNF780A PCDHB1 TRIM72 NFX1 OLA1P3 MLLT10P2 TSLIG3C ZNF793 AP003068.18 RPS6KA5 AKAP5 C22orf42 ITPRID1 EXD3 RPL21P116 CNEP1R1 BPIFB9P EPHA10 RP11-15G8.1
GPR22 C2orf92 LHFPL5 ADGRD2 HNRNPA1P54 CCNI2 CA5A AP4S1 RAB21 CTD-2521M24.4 KB-1980E6.2 TRIM73 ZBTB8A RPL7P19 ZNF772 PCDHA4 WDR73 ZNF26 RP5-1063M23.3 RTBDN MANSC1 SSPN FAM228B ZNF891 RP11-503N18.5
ZNF674 TIAM2 NMNAT1 ZNF774 SAG TCF23 KCNMB1 PGBD4 ZNF713 ACADL C12orf60 FAM221A ZNF556 MYO3B SLC35E3 AP006285.1 AP006285.2 TMC7 PDE4C ZBTB25 NPAP1 MTHFD2P1 MORN3 C4orf36 USHBP1
CCNB3P1 GBP1P1 INSC CHST12 MCF2L2 PDZD7 SPATS2 GOLGA6L9 ALG14 TMEM236 RP11-16E23.4 YWHAQP5 ZNF785 AC156455.2 GTF2IRD2 ZNF506 MPV17L METTL23 ZNF66 DRC8 JAGN1 IZUMO2 OPRD1 ZNF70 METTL2B
TCEANC2 RSKR CNR2 DMAC2L PDE6A KIN SPATA6L CACNA1A RP5-1000K24.2 AKR1B15 RP11-484L7.2 SUZ12P1 CCDC122 CDKL1 CATSPERG HTN1 OPHN1 GABPB2 SHOX B4GALNT2 SLC25A16 HCAR1 DACT3 CCDC30 SYNRG
RP11-307A17.2 ZNF527 MPLKIP ORC4 AL353898.1 EFCAB11 TANGO6 METTL21A KCTD19 BCAS4 FAM227A ZNF665 MOGAT3 RPLP0P2 FSIP2 BTBD7P1 RP11-362F19.2 PAAF1 GEMIN6 ZNF397 C5AR2 CRX TMEM213 ZNF688 RILPL1
EFCAB12 NUGGC ZNF257 OTUD6A TMEM212 PLA2G4D SPATA17 ZNF382 RP1-274L7.4 CGAS IL12RB1 AC110926.4 ZNF101P2 AC083899.1 ADAMTSL3 STPG1 IQCN AC005176.2 ARIH1 C2orf81 RP11-779O18.2 LINC00674 AACS GNRHR2 GSTO2
ATP5F1AP10 SLC19A4P HERC2P8 OTUD7B ABCB9 TMEM266 HINFP XKR4 RP11-266L9.1 XPNPEP3 RPS5P2 PEX26 SFI1 KIAA1210 PDE11A TSPAN10 GNE MARVELD2 HERC2P5 P2RX5-TAX1BP3 RPGRIP1L RPAP2 RP11-44F14.1 MYL10 RP1L1
ZNF445 OPA3 SLC27A5 CLCN2 ARHGAP28 PDGFA TOGARAM2 WTIP TFAP4 KIR3DX1 PPARA RP11-286N22.8 EPB41L4A ZNF320 KLHL33 ZNF716 DISP2 GPALPP1 CLEC20A CLN5 RP11-229P13.2 WDPCP FBXO48 ZNF554 LINC02210
FRK CTD-2245F17.3 PCNX2 AGO3 CYB5R5 AC008072.1 CTC-281F24.3 FCGR2B L3MBTL1 ZPBP2 INTU NOX5 C15orf40 F2RL3 CLN3 SCAND2P RAD51D AC104304.4 CHST5 ZNF850 RP5-961K14.2 PKD1L2 RNFT2 CFAP97D1 RP1-34L19.1
RP11-358L22.2 RPL7L1P1 NPFFR1 SPATA4 TSLIG1 ASB3 ASTN2 LRRC37A ZNF814 ZNF8 ZNF557 KCNG4 CTD-2369P2.10 ZNF383 ZYG11A RP11-586D19.1 DOCK8-AS1 TCAF2 WDR31 AL354828.2 ZNF283 AFMID RP11-617J18.1 ZBTB20 PPP5D1P
